Organism: Xenopus laevis
Source: Gene Ontology annotations
Aspect: biological process
Evidence codes: ISS sequence or structural similarity

Genes annotated directly (1):
- flcn.S (folliculin S homeolog): acts upstream of or within, ISS

GO term: positive regulation of transforming growth factor beta receptor signaling pathway
Any process that activates or increases the frequency, rate or extent of TGF-beta receptor signaling pathway activity.
Identifier: GO:0030511
Synonyms: positive regulation of TGF-beta receptor signaling pathway; positive regulation of TGFbeta receptor signaling pathway; positive regulation of transforming growth factor beta receptor signalling pathway; up regulation of transforming growth factor beta receptor signaling pathway; up-regulation of transforming growth factor beta receptor signaling pathway; upregulation of transforming growth factor beta receptor signaling pathway
Parent terms: is a regulation of transforming growth factor beta receptor signaling pathway; is a positive regulation of transmembrane receptor protein serine/threonine kinase signaling pathway; is a positive regulation of cellular response to transforming growth factor beta stimulus
Regulates: positively regulates transforming growth factor beta receptor signaling pathway
